Set: ELF1 (part 3 of 4)
Species: Homo sapiens
Database: Harmonizome dataset ENCODE Transcription Factor Targets
Description: E74-like factor 1 (ets domain transcription factor). This gene encodes an E26 transformation-specific related transcription factor. The encoded protein is primarily expressed in lymphoid cells and acts as both an enhancer and a repressor to regulate transcription of various genes. Alternative splicing results in multiple transcript variants. [provided by RefSeq, Feb 2009] (NCBI Entrez Gene Database, 1997)
Link: http://www.ncbi.nlm.nih.gov/gene/1997
Set type: transcription factor
Association: target gene-transcription factor associations by binding of transcription factor near transcription start site of gene
Measurement: transcription factor DNA-binding by ChIP-seq

Genes, continued:
KCNJ12, KCNJ18, KCNJ2, KCNJ4, KCNJ5-AS1, KCNK1, KCNK12, KCNK13, KCNK15, KCNK5, KCNK6, KCNMB1, KCNMB3, KCNMB4, KCNN1, KCNN2, KCNN3, KCNN4, KCNQ1DN, KCNQ1OT1, KCNQ4, KCNQ5, KCNS1, KCNS2, KCNS3,
KCNT1, KCNV1, KCP, KCTD10, KCTD11, KCTD12, KCTD13, KCTD14, KCTD15, KCTD16, KCTD17, KCTD18, KCTD19, KCTD2, KCTD20, KCTD21, KCTD3, KCTD5, KCTD6, KCTD7, KCTD9, KDELR1, KDELR2, KDELR3, KDF1,
KDM1A, KDM1B, KDM2A, KDM2B, KDM3A, KDM3B, KDM4A, KDM4B, KDM4C, KDM4D, KDM5A, KDM5B, KDM5C, KDM5D, KDM6A, KDM6B, KDM7A, KDM8, KDSR, KEAP1, KEL, KGD4, KHDC1, KHDC4, KHDRBS1,
KHDRBS2, KHDRBS3, KHK, KHNYN, KHSRP, KIAA0040, KIAA0232, KIAA0319, KIAA0319L, KIAA0513, KIAA0586, KIAA0753, KIAA0825, KIAA0930, KIAA1143, KIAA1191, KIAA1328, KIAA1549, KIAA1586, KIAA1958, KIAA2013, KICS2, KIDINS220, KIF11, KIF13A,
KIF13B, KIF14, KIF15, KIF16B, KIF18A, KIF18B, KIF1B, KIF1C, KIF20A, KIF20B, KIF21A, KIF21B, KIF22, KIF23, KIF24, KIF26A, KIF26B, KIF27, KIF2A, KIF2C, KIF3A, KIF3B, KIF3C, KIF4A, KIF5A,
KIF5B, KIF5C, KIF6, KIF9, KIFAP3, KIFBP, KIFC2, KIFC3, KIN, KIRREL2, KISS1R, KITLG, KIZ, KL, KLC1, KLC2, KLC3, KLC4, KLF1, KLF10, KLF11, KLF12, KLF13, KLF15, KLF16,
KLF2, KLF3, KLF4, KLF5, KLF6, KLF7, KLF9, KLHDC1, KLHDC10, KLHDC2, KLHDC3, KLHDC4, KLHDC7A, KLHDC7B, KLHDC8B, KLHDC9, KLHL10, KLHL11, KLHL12, KLHL13, KLHL14, KLHL15, KLHL17, KLHL18, KLHL2,
KLHL20, KLHL21, KLHL22, KLHL23, KLHL24, KLHL25, KLHL26, KLHL27, KLHL28, KLHL29, KLHL3, KLHL32, KLHL35, KLHL36, KLHL40, KLHL42, KLHL5, KLHL6, KLHL7, KLHL8, KLHL9, KLK1, KLK10, KLK12, KLK13,
KLK4, KLK8, KLLN, KLRD1, KMO, KMT2A, KMT2C, KMT2D, KMT2E, KMT5A, KNDC1, KNL1, KNOP1, KNSTRN, KNTC1, KPNA1, KPNA2, KPNA3, KPNA4, KPNA5, KPNA6, KPNB1, KPTN, KRABD1, KRABD3,
KRABD4, KRAS, KRCC1, KREMEN2, KRI1, KRIT1, KRR1, KRT12, KRT13, KRT15, KRT18, KRT19, KRT7, KRT79, KRT8, KRT80, KRTAP10-4, KRTAP16-1, KRTAP3-1, KRTCAP2, KRTCAP3, KSR1, KSR2, KTI12, KTN1,
KTN1-AS1, KXD1, KYAT1, KYAT3, L1CAM, L2HGDH, L3HYPDH, L3MBTL1, L3MBTL2, L3MBTL3, L3MBTL4, LACC1, LACRT, LACTB, LACTB2, LAD1, LAG3, LAGE3, LAIR1, LAMA3, LAMA5, LAMB1, LAMB2, LAMC1, LAMC2,
LAMC3, LAMP1, LAMP2, LAMP3, LAMTOR1, LAMTOR2, LAMTOR3, LAMTOR4, LAMTOR5, LANCL1, LANCL2, LAP3, LAPTM4A, LAPTM4B, LAPTM5, LARGE1, LARGE2, LARP1B, LARP4, LARP6, LARP7, LARS1, LARS2, LAS1L, LASP1,
LAT2, LATS1, LATS2, LAX1, LAYN, LBH, LBR, LBX2, LCA5, LCA5L, LCAT, LCK, LCLAT1, LCMT1, LCMT2, LCN12, LCN15, LCN2, LCN8, LCOR, LCORL, LCP1, LCP2, LCTL, LDAH,
LDB1, LDHA, LDHAL6A, LDHB, LDHD, LDLR, LDLRAD1, LDLRAD2, LDLRAD3, LDLRAP1, LEF1, LEFTY1, LEKR1, LEMD2, LEMD3, LENEP, LENG1, LENG8, LENG9, LEO1, LEPR, LEPROT, LEPROTL1, LETM1, LETM2,
LETMD1, LFNG, LGALS1, LGALS3, LGALS3BP, LGALS8-AS1, LGALS9, LGALSL, LGR4, LGR5, LHB, LHFPL2, LHFPL5, LHFPL6, LHPP, LHX1, LHX2, LHX4, LIAS, LIAT1, LIF, LIG1, LIG3, LIG4, LILRA2,
LILRA4, LILRA5, LILRB1, LILRP2, LIMA1, LIMCH1, LIMD1, LIMD2, LIME1, LIMK1, LIMK2, LIMS1, LIN28A, LIN37, LIN52, LIN54, LIN7A, LIN7B, LIN7C, LIN9, LINC00028, LINC00029, LINC00092, LINC00111, LINC00115,
LINC00200, LINC00221, LINC00226, LINC00229, LINC00235, LINC00239, LINC00240, LINC00242, LINC00261, LINC00265, LINC00273, LINC00309, LINC00313, LINC00324, LINC00336, LINC00339, LINC00421, LINC00466, LINC00467, LINC00469, LINC00471, LINC00473, LINC00474, LINC00477, LINC00482,
LINC00494, LINC00515, LINC00518, LINC00523, LINC00525, LINC00526, LINC00574, LINC00612, LINC00619, LINC00652, LINC00862, LINC01011, LINC01194, LINC01465, LINC01547, LINC01555, LINC01559, LINC01590, LINC01600, LINC01621, LINC01816, LINC02210, LINC02694, LINC02716, LINC02870,
LINC02872, LINC02875, LINC02880, LINC02897, LINC02908, LINC02913, LINC03033, LINC03040, LINC03042, LINGO1, LINS1, LIPA, LIPH, LIPT1, LIPT2, LITAF, LIX1L, LKAAEAR1, LLGL1, LLGL2, LLPH, LMAN1, LMAN2, LMAN2L, LMBR1,
LMBR1L, LMBRD1, LMBRD2, LMCD1, LMF2, LMLN, LMNA, LMNB1, LMNB2, LMNTD2, LMO2, LMO4, LMTK1, LMTK2, LMTK3, LMX1B, LNP1, LNPEP, LNPK, LNX1, LNX2, LOC100126784, LOC100128164, LOC100128398, LOC100128531,
LOC100129034, LOC100129046, LOC100129083, LOC100129361, LOC100129518, LOC100129917, LOC100130093, LOC100130417, LOC100130451, LOC100130691, LOC100130700, LOC100130899, LOC100130950, LOC100130987, LOC100130992, LOC100131347, LOC100131496, LOC100131564, LOC100131655, LOC100131691, LOC100132077, LOC100132111, LOC100132215, LOC100132352, LOC100132356,
LOC100132831, LOC100132891, LOC100133091, LOC100133315, LOC100134368, LOC100134868, LOC100190940, LOC100192426, LOC100240735, LOC100268168, LOC100270746, LOC100270804, LOC100272217, LOC100286922, LOC100287015, LOC100287036, LOC100287042, LOC100287846, LOC100287944, LOC100288069, LOC100288181, LOC100288748, LOC100288842, LOC100288846, LOC100288974,
LOC100289230, LOC100289361, LOC100289495, LOC100289511, LOC100289561, LOC100294362, LOC100379224, LOC100499194, LOC100499484, LOC100499489, LOC100505478, LOC100505549, LOC100505622, LOC100505666, LOC100505715, LOC100506023, LOC100506083, LOC100506178, LOC100506207, LOC100506368, LOC100506469, LOC100506585, LOC100506688, LOC100506713, LOC100506746,
LOC100506801, LOC100506804, LOC100506844, LOC100507053, LOC100507156, LOC100507194, LOC100507217, LOC100507250, LOC100507346, LOC100507351, LOC100507373, LOC100507377, LOC100507424, LOC100507462, LOC100507501, LOC100507557, LOC100507564, LOC100507577, LOC100507600, LOC100507634, LOC100630918, LOC100630923, LOC113230, LOC143666, LOC145783,
LOC145845, LOC148413, LOC148709, LOC149950, LOC150776, LOC151174, LOC153684, LOC154761, LOC155060, LOC200772, LOC202181, LOC220729, LOC256880, LOC257396, LOC283194, LOC283335, LOC283440, LOC283710, LOC283731, LOC283922, LOC284023, LOC284080, LOC284632, LOC284648, LOC284837,
LOC284865, LOC285074, LOC285484, LOC285626, LOC285819, LOC285847, LOC286059, LOC286190, LOC339803, LOC339807, LOC339874, LOC344967, LOC374443, LOC389247, LOC389332, LOC389705, LOC389765, LOC389906, LOC391322, LOC399815, LOC400548, LOC400655, LOC400927, LOC401052, LOC401463,
LOC439994, LOC440028, LOC440117, LOC440434, LOC440461, LOC440600, LOC440700, LOC441242, LOC441666, LOC442132, LOC442497, LOC554206, LOC63930, LOC642236, LOC642361, LOC642846, LOC642852, LOC643339, LOC643387, LOC643770, LOC644656, LOC644961, LOC645166, LOC645513, LOC646626,
LOC646762, LOC646862, LOC646903, LOC646938, LOC647323, LOC648691, LOC648987, LOC652276, LOC654342, LOC727710, LOC728084, LOC728175, LOC728323, LOC728392, LOC728613, LOC728730, LOC728739, LOC728743, LOC728752, LOC728819, LOC729506, LOC729609, LOC729966, LOC729970, LOC730101,
LOC730102, LOC730668, LOC81691, LOC90246, LOC90834, LOC91450, LOC93622, LOH12CR2, LONP1, LONP2, LONRF1, LONRF2, LONRF3, LOXL1, LOXL2, LOXL3, LOXL4, LPAR1, LPAR2, LPAR5, LPCAT1, LPCAT2, LPCAT3, LPCAT4, LPGAT1,
LPIN1, LPIN2, LPIN3, LPL, LPP, LPP-AS2, LPXN, LRAT, LRATD2, LRBA, LRCH1, LRCH3, LRCH4, LRFN2, LRFN4, LRG1, LRGUK, LRIF1, LRIG1, LRIG2, LRIG3, LRP1, LRP10, LRP11, LRP12,
LRP5, LRP6, LRP8, LRPAP1, LRPPRC, LRR1, LRRC1, LRRC10B, LRRC14, LRRC14B, LRRC2, LRRC20, LRRC23, LRRC24, LRRC25, LRRC26, LRRC27, LRRC28, LRRC3, LRRC32, LRRC34, LRRC36, LRRC37A3, LRRC3C, LRRC4,
LRRC40, LRRC41, LRRC42, LRRC43, LRRC45, LRRC46, LRRC47, LRRC49, LRRC4B, LRRC56, LRRC57, LRRC58, LRRC59, LRRC61, LRRC70, LRRC71, LRRC73, LRRC75A, LRRC75B, LRRC8A, LRRC8B, LRRC8C, LRRC8C-DT, LRRC8D, LRRC8E,
LRRCC1, LRRFIP2, LRRIQ1, LRRIQ3, LRRK1, LRRK2, LRSAM1, LRTOMT, LRWD1, LSG1, LSM1, LSM10, LSM11, LSM12, LSM14A, LSM14B, LSM3, LSM4, LSM5, LSM6, LSM7, LSP1, LSR, LSS, LTA4H,
LTAP1, LTB4R, LTB4R2, LTBP1, LTBP2, LTBP3, LTBP4, LTBR, LTC4S, LTK, LTN1, LTO1, LTV1, LUC7L, LUC7L2, LUC7L3, LURAP1, LURAP1L, LUZP1, LUZP6, LXN, LY6E, LY6E-DT, LY6K, LY6S-AS1,
LY75, LY75-CD302, LY86, LY9, LYAR, LYL1, LYN, LYNX1, LYPD3, LYPD5, LYPD6, LYPD6B, LYPLA1, LYPLA2, LYPLAL1, LYRM1, LYRM2, LYRM4, LYRM7, LYRM9, LYSMD1, LYSMD2, LYSMD3, LYSMD4, LYST,
LYZ, LZIC, LZTFL1, LZTR1, LZTS2, LZTS3, M6PR, MAB21L3, MAB21L4, MACC1, MACF1, MACIR, MACROD1, MACROD2, MACROH2A1, MAD1L1, MAD2L1, MAD2L1BP, MAD2L2, MADCAM1, MADD, MAEA, MAF, MAF1, MAFA,
MAFB, MAFF, MAFG, MAFG-AS1, MAFK, MAGEA12, MAGEB2, MAGEC1, MAGEC2, MAGED1, MAGED2, MAGEE1, MAGEF1, MAGEH1, MAGI1, MAGI2, MAGI2-AS3, MAGI3, MAGIX, MAGOH, MAGOHB, MAGT1, MAIP1, MAK, MAK16,
MAL2, MALAT1, MALL, MALSU1, MALT1, MAMDC4, MAML1, MAML2, MAML3, MAMSTR, MAN1A1, MAN1A2, MAN1B1, MAN1C1, MAN2A1, MAN2A2, MAN2B1, MAN2B2, MAN2C1, MANBA, MANBAL, MANEA, MANEAL, MANF, MANSC1,
MAOA, MAP10, MAP1A, MAP1B, MAP1LC3B, MAP1LC3B2, MAP1LC3C, MAP1S, MAP2, MAP2K1, MAP2K2, MAP2K3, MAP2K4, MAP2K5, MAP2K6, MAP2K7, MAP3K1, MAP3K10, MAP3K11, MAP3K12, MAP3K13, MAP3K14, MAP3K21, MAP3K3, MAP3K4,
MAP3K5, MAP3K6, MAP3K7, MAP3K8, MAP3K9, MAP4, MAP4K1, MAP4K2, MAP4K3, MAP4K4, MAP4K5, MAP6, MAP6D1, MAP7, MAP7D1, MAP9, MAPDA, MAPK1, MAPK10, MAPK11, MAPK12, MAPK13, MAPK14, MAPK15, MAPK1IP1L,
MAPK3, MAPK6, MAPK7, MAPK8IP1, MAPK8IP2, MAPK8IP3, MAPK9, MAPKAP1, MAPKAPK2, MAPKAPK3, MAPKAPK5, MAPKAPK5-AS1, MAPKBP1, MAPRE1, MAPRE2, MAPRE3, MAPT, MARCHF10, MARCHF2, MARCHF3, MARCHF4, MARCHF5, MARCHF6, MARCHF7, MARCHF8,
MARCHF9, MARCKS, MARCKSL1, MARF1, MARK2, MARK3, MARK4, MARS1, MARS2, MARVELD1, MARVELD2, MARVELD3, MASP2, MAST1, MAST2, MAST3, MAST4, MASTL, MAT2A, MAT2B, MATCAP1, MATCAP2, MATK, MATN3, MATN4,
MATR3, MAU2, MAVS, MAX, MAZ, MB21D2, MBD1, MBD2, MBD3, MBD4, MBD5, MBD6, MBIP, MBLAC1, MBLAC2, MBNL1, MBNL2, MBNL3, MBOAT1, MBOAT2, MBOAT7, MBP, MBTD1, MBTPS1, MBTPS2,
MC1R, MC5R, MCAM, MCAT, MCC, MCCC1, MCCC2, MCCD1, MCEE, MCEMP1, MCF2L, MCF2L-AS1, MCF2L2, MCFD2, MCIDAS, MCL1, MCM10, MCM2, MCM3, MCM3AP, MCM3AP-AS1, MCM4, MCM5, MCM6, MCM7,
MCM8, MCMBP, MCOLN1, MCOLN2, MCOLN3, MCPH1, MCRIP1, MCRIP2, MCRS1, MCTP1, MCTS1, MCTS2, MCU, MCUB, MCUR1, MDC1, MDFIC, MDGA1, MDH1, MDH1B, MDH2, MDK, MDM2, MDM4, MDN1,
MDP1, MDS2, ME1, ME2, MEA1, MEAF6, MECOM, MECP2, MECR, MED1, MED10, MED11, MED12, MED12L, MED13, MED13L, MED14, MED15, MED16, MED17, MED18, MED19, MED20, MED21, MED22,
MED23, MED24, MED25, MED26, MED27, MED28, MED29, MED30, MED31, MED4, MED6, MED7, MED8, MED9, MEF2A, MEF2B, MEF2D, MEGF11, MEGF8, MEGF9, MEI1, MEIG1, MEIOB, MEIOC, MEIS1,
MEIS2, MEIS3, MELK, MELTF, MELTF-AS1, MEMO1, MEN1, MEPCE, MEPE, MERTK, MESD, MESP1, MESP2, MEST, MET, METAP1, METAP1D, METAP2, METRN, METRNL, METTL1, METTL13, METTL14, METTL15, METTL16,
METTL17, METTL18, METTL21A, METTL22, METTL23, METTL25, METTL25B, METTL26, METTL2A, METTL2B, METTL3, METTL4, METTL5, METTL6, METTL8, METTL9, MEX3A, MEX3B, MEX3C, MEX3D, MFAP1, MFAP3, MFAP3L, MFF, MFGE8,
MFHAS1, MFN1, MFN2, MFNG, MFRP, MFSD1, MFSD11, MFSD12, MFSD2A, MFSD2B, MFSD6, MFSD8, MGA, MGAT1, MGAT2, MGAT3, MGAT4A, MGAT4B, MGAT5B, MGC12916, MGC16275, MGC2889, MGC72080, MGLL, MGME1,
MGMT, MGRN1, MGST1, MGST2, MGST3, MIA2, MIA3, MIAT, MIB1, MIB2, MICAL1, MICAL2, MICAL3, MICALL1, MICALL2, MICOS10, MICOS10-NBL1, MICOS13, MICU1, MICU2, MICU3, MID1IP1, MIDEAS, MIDN, MIEF1,
MIEF2, MIEN1, MIER1, MIER2, MIER3, MIF, MIF4GD, MIGA1, MIGA2, MIIP, MIMS1, MIMS2, MIMT1, MINDY1, MINDY2, MINDY3, MINDY4, MINK1, MINPP1, MIOS, MIOX, MIPEP, MIPOL1, MIR1-1HG, MIR10A,
MIR1181, MIR1182, MIR1204, MIR1205, MIR1207, MIR1208, MIR1224, MIR1225, MIR1226, MIR1227, MIR1229, MIR1234, MIR1238, MIR124-3, MIR1253, MIR1258, MIR125A, MIR126, MIR1260B, MIR1281, MIR1282, MIR1284, MIR1286, MIR129-1, MIR1292,
MIR1306, MIR130B, MIR132, MIR135B, MIR138-2, MIR139, MIR141, MIR142, MIR143, MIR144, MIR145, MIR1469, MIR146A, MIR146B, MIR1470, MIR148A, MIR149, MIR150, MIR152, MIR153-1, MIR1538, MIR1539, MIR155, MIR155HG, MIR17,
MIR17HG, MIR181A2HG, MIR181B2, MIR181C, MIR182, MIR183, MIR18A, MIR1908, MIR190B, MIR191, MIR1914, MIR1915, MIR1915HG, MIR193A, MIR193B, MIR194-2, MIR195, MIR196A1, MIR199A2, MIR199B, MIR19A, MIR200C, MIR202, MIR203A, MIR203B,
MIR21, MIR210, MIR210HG, MIR2110, MIR212, MIR22, MIR2277, MIR22HG, MIR2392, MIR23A, MIR23AHG, MIR24-2, MIR26B, MIR27A, MIR2861, MIR301B, MIR30D, MIR3124, MIR3134, MIR3142, MIR3143, MIR3148, MIR3150A, MIR3150B, MIR3153,
MIR3154, MIR3155A, MIR3155B, MIR3175, MIR3178, MIR3180-4, MIR3180-5, MIR3184, MIR3185, MIR3187, MIR3188, MIR3189, MIR3190, MIR3191, MIR3193, MIR3196, MIR3197, MIR3199-1, MIR3199-2, MIR320A, MIR324, MIR326, MIR330, MIR339, MIR33B,
MIR345, MIR3609, MIR3610, MIR3613, MIR3615, MIR3618, MIR3621, MIR3648-1, MIR3649, MIR3650, MIR3651, MIR3652, MIR3654, MIR3655, MIR3656, MIR365A, MIR3661, MIR3665, MIR3667HG, MIR3678, MIR3680-1, MIR3684, MIR3687-1, MIR373, MIR375,
MIR378D2, MIR378F, MIR3907, MIR3912, MIR3913-1, MIR3913-2, MIR3917, MIR3925, MIR3928, MIR3936HG, MIR3939, MIR3944, MIR3945, MIR3960, MIR423, MIR425, MIR4257, MIR4258, MIR4279, MIR4281, MIR4285, MIR429, MIR4301, MIR4309, MIR4317,
MIR4321, MIR4322, MIR4323, MIR4426, MIR4427, MIR4429, MIR4434, MIR4441, MIR4442, MIR4449, MIR4453, MIR4453HG, MIR4462, MIR4466, MIR4467, MIR4469, MIR4470, MIR4472-2, MIR4479, MIR4480, MIR4482, MIR4488, MIR4492, MIR4497, MIR449C,
MIR4500HG, MIR4505, MIR450A1, MIR450A2, MIR4513, MIR4515, MIR4519, MIR451A, MIR451B, MIR4520-1, MIR4520-2, MIR4521, MIR4522, MIR4523, MIR4526, MIR4530, MIR4531, MIR4536-1, MIR4633, MIR4638, MIR4645, MIR4647, MIR4650-1, MIR4650-2, MIR4651,
MIR4652, MIR4657, MIR4658, MIR4659A, MIR4659B, MIR4663, MIR4664, MIR4665, MIR4666A, MIR4669, MIR4672, MIR4674, MIR4678, MIR4683, MIR4686, MIR4687, MIR4690, MIR4706, MIR4707, MIR4710, MIR4716, MIR4724, MIR4726, MIR4727, MIR4729,
MIR4732, MIR4733, MIR4734, MIR4736, MIR4738, MIR4739, MIR4740, MIR4741, MIR4744, MIR4746, MIR4748, MIR4749, MIR4750, MIR4754, MIR4756, MIR4757, MIR4758, MIR4761, MIR4767, MIR4777, MIR4779, MIR4781, MIR4784, MIR4785, MIR4792,
MIR4795, MIR484, MIR497, MIR497HG, MIR542, MIR554, MIR564, MIR574, MIR589, MIR602, MIR611, MIR612, MIR615, MIR618, MIR632, MIR636, MIR638, MIR639, MIR641, MIR646HG, MIR647, MIR648, MIR658, MIR659, MIR661,
MIR663A, MIR663B, MIR675, MIR7-3, MIR7-3HG, MIR718, MIR760, MIR762, MIR9-1, MIR9-1HG, MIR92B, MIR933, MIR935, MIR939, MIR941-1, MIR941-2, MIR941-3, MIR941-4, MIR942, MIR96, MIR99B, MIRLET7BHG, MIRLET7E, MIRLET7I, MIS12,
MIS18A, MIS18BP1, MISO1, MISP, MITD1, MITF, MIX23, MIXL1, MKI67, MKKS, MKLN1, MKNK1, MKNK2, MKRN1, MKRN2, MKRN3, MKS1, MLC1, MLEC, MLF1, MLF2, MLH1, MLH3, MLKL, MLLT1,
MLLT10, MLLT11, MLLT3, MLLT6, MLNR, MLPH, MLST8, MLX, MLXIP, MLXIPL, MLYCD, MMAA, MMAB, MMACHC, MMADHC, MMD, MMGT1, MMP11, MMP14, MMP15, MMP16, MMP17, MMP19, MMP23B, MMP25,
MMP28, MMRN2, MMS19, MMS22L, MMUT, MNAT1, MND1, MNMIP1, MNS1, MNT, MNX1, MOAP1, MOB1A, MOB1B, MOB2, MOB3A, MOB3B, MOB3C, MOB4, MOCOS, MOCS1, MOCS2, MOCS3, MOGAT1, MOGAT2,
MOGAT3, MOGS, MOK, MON1A, MON1B, MON2, MORC2, MORC2-AS1, MORC3, MORF4L1, MORF4L2, MORN1, MORN2, MORN4, MORN5, MOSMO, MOSPD1, MOSPD2, MOSPD3, MOV10, MPC1, MPC2, MPDU1, MPG, MPHOSPH10,
MPHOSPH6, MPHOSPH8, MPHOSPH9, MPI, MPLKIP, MPND, MPP1, MPP3, MPPE1, MPPED2, MPRIP, MPST, MPV17, MPV17L2, MPZL1, MPZL3, MR1, MRAP2, MRAS, MRC2, MRE11, MREG, MRFAP1, MRFAP1L1, MRGBP,
MRGPRD, MRGPRG, MRGPRG-AS1, MRI1, MRM1, MRM2, MRM3, MRNIP, MROH6, MROH8, MRPL1, MRPL10, MRPL11, MRPL12, MRPL13, MRPL14, MRPL15, MRPL16, MRPL17, MRPL18, MRPL19, MRPL2, MRPL20, MRPL21, MRPL22,
MRPL23, MRPL23-AS1, MRPL24, MRPL27, MRPL28, MRPL3, MRPL30, MRPL32, MRPL33, MRPL34, MRPL35, MRPL36, MRPL37, MRPL38, MRPL39, MRPL4, MRPL40, MRPL41, MRPL42, MRPL43, MRPL44, MRPL45, MRPL45P2, MRPL46, MRPL47,
MRPL48, MRPL49, MRPL50, MRPL51, MRPL52, MRPL53, MRPL54, MRPL55, MRPL57, MRPL58, MRPL9, MRPS10, MRPS11, MRPS12, MRPS14, MRPS15, MRPS16, MRPS17, MRPS18A, MRPS18C, MRPS2, MRPS21, MRPS22, MRPS23, MRPS24,
MRPS25, MRPS26, MRPS27, MRPS28, MRPS30, MRPS31, MRPS33, MRPS34, MRPS35, MRPS5, MRPS6, MRPS7, MRPS9, MRRF, MRS2, MRTFA, MRTFB, MRTO4, MS4A1, MS4A13, MS4A7, MSANTD2, MSANTD3, MSANTD4, MSC,
MSH2, MSH3, MSH4, MSH6, MSI2, MSL1, MSL2, MSL3, MSL3B, MSLNL, MSMO1, MSN, MSRA, MSRB1, MSRB2, MST1, MST1P2, MST1R, MSTO1, MSTO2P, MSX1, MSX2, MSX2P1, MT1F, MT1L,
MT1X, MT2A, MTA1, MTA2, MTA3, MTAP, MTARC2, MTBP, MTCH1, MTCH2, MTCP1, MTDH, MTERF1, MTERF2, MTERF3, MTERF4, MTF1, MTF2, MTFMT, MTFP1, MTFR1, MTFR1L, MTFR2, MTG1, MTG2,
MTHFD1, MTHFD1L, MTHFD2, MTHFD2L, MTHFR, MTHFS, MTHFSD, MTIF2, MTIF3, MTM1, MTMR1, MTMR10, MTMR12, MTMR14, MTMR2, MTMR3, MTMR4, MTMR6, MTMR8, MTMR9, MTMR9LP, MTNAP1, MTO1, MTOR, MTPAP,
MTPN, MTR, MTRES1, MTREX, MTRF1, MTRF1L, MTRFR, MTRR, MTSS2, MTTP, MTURN, MTX1, MTX2, MTX3, MUC1, MUC12, MUC17, MUC2, MUC20, MUC5B, MUCL3, MUL1, MUM1, MUS81, MUTYH,
MVB12A, MVD, MVK, MVP, MX1, MX2, MXD1, MXD3, MXD4, MXI1, MXRA7, MXRA8, MYADM, MYB, MYBBP1A, MYBL1, MYBL2, MYBPC2, MYBPHL, MYC, MYCBP, MYCBP2, MYCBPAP, MYCL, MYD88,
MYDGF, MYEF2, MYEOV, MYG1, MYH10, MYH16, MYH7B, MYH9, MYL12A, MYL12B, MYL3, MYL5, MYL6, MYL6B, MYLIP, MYLK-AS1, MYLK3, MYLK4, MYNN, MYO10, MYO15B, MYO18A, MYO19, MYO1B, MYO1C,
MYO1D, MYO1E, MYO1F, MYO1G, MYO1H, MYO5A, MYO5B, MYO5C, MYO6, MYO7A, MYO9A, MYO9B, MYOF, MYOM3, MYORG, MYOZ1, MYPOP, MYRF, MYRF-AS1, MYSM1, MZB1, MZF1, MZT1, MZT2A, MZT2B,
N4BP1, N4BP2, N4BP2L1, N4BP2L2, N4BP3, NAA10, NAA11, NAA15, NAA16, NAA20, NAA25, NAA30, NAA35, NAA38, NAA40, NAA50, NAA60, NAA80, NAAA, NAALAD2, NAALADL1, NAALADL2, NAB1, NAB2, NABP1,
NABP2, NACA, NACC1, NACC2, NADK, NADK2, NADSYN1, NAE1, NAF1, NAGA, NAGK, NAGLU, NAGPA, NAIF1, NALF1, NALF2, NAMPT, NANOS1, NANOS2, NANP, NANS, NAP1L1, NAP1L4, NAP1L5, NAPA,
NAPB, NAPEPLD, NAPG, NAPRT, NAPSA, NAPSB, NARF, NARS1, NARS2, NASP, NAT10, NAT14, NAT8, NAT9, NATD1, NAV1, NAXD, NAXE, NBAS, NBEAL1, NBEAL2, NBL1, NBN, NBPF1, NBPF11,
NBPF15, NBPF3, NBR1, NBR2, NCALD, NCAM1, NCAM2, NCAPD2, NCAPD3, NCAPG, NCAPG2, NCAPH, NCAPH2, NCBP1, NCBP2, NCBP3, NCCRP1, NCDN, NCEH1, NCF2, NCF4, NCK1, NCK2, NCKAP1, NCKAP1L,
NCKAP5L, NCKIPSD, NCLN, NCOA2, NCOA3, NCOA4, NCOA5, NCOA6, NCOA7, NCOR1, NCOR2, NCR1, NCR2, NCR3LG1, NCS1, NCSTN, NDC1, NDC80, NDE1, NDEL1, NDFIP1, NDFIP2, NDN, NDOR1, NDRG1,
NDRG2, NDRG3, NDST2, NDUFA1, NDUFA10, NDUFA11, NDUFA12, NDUFA13, NDUFA2, NDUFA3, NDUFA5, NDUFA6, NDUFA7, NDUFA8, NDUFA9, NDUFAB1, NDUFAF1, NDUFAF2, NDUFAF3, NDUFAF4, NDUFAF5, NDUFAF6, NDUFAF7, NDUFAF8, NDUFB1,
NDUFB10, NDUFB11, NDUFB2, NDUFB3, NDUFB4, NDUFB5, NDUFB6, NDUFB7, NDUFB8, NDUFB9, NDUFC1, NDUFC2, NDUFC2-KCTD14, NDUFS1, NDUFS2, NDUFS3, NDUFS4, NDUFS5, NDUFS6, NDUFS7, NDUFS8, NDUFV1, NDUFV2, NDUFV3, NEAT1,
NEBL, NECAB2, NECAB3, NECAP1, NECAP2, NECTIN1, NECTIN2, NECTIN3, NECTIN3-AS1, NEDD1, NEDD4, NEDD4L, NEDD8, NEDD8-MDP1, NEDD9, NEFH, NEFL, NEIL1, NEIL2, NEIL3, NEK1, NEK10, NEK11, NEK2, NEK3,
NEK4, NEK5, NEK6, NEK7, NEK8, NEK9, NELFA, NELFB, NELFCD, NEMF, NENF, NEO1, NES, NET1, NETO2, NEU1, NEU3, NEURL1, NEURL1B, NEURL2, NEURL3, NEURL4, NEUROG2, NEUROG3, NEXMIF,
NF1, NF2, NFAM1, NFASC, NFAT5, NFATC1, NFATC2IP, NFATC3, NFATC4, NFE2, NFE2L1, NFE2L2, NFE2L3, NFIA, NFIC, NFIL3, NFIX, NFKB1, NFKB2, NFKBIA, NFKBIB, NFKBID, NFKBIE, NFKBIL1, NFKBIZ,
NFRKB, NFS1, NFU1, NFX1, NFXL1, NFYA, NFYB, NFYC, NGDN, NGEF, NGFR, NGLY1, NGRN, NHEJ1, NHLRC1, NHLRC2, NHLRC3, NHLRC4, NHP2, NHSL1-AS1, NHSL3, NIBAN1, NIBAN2, NIBAN3, NICN1,
NICOL1, NID1, NIF3L1, NIFK, NIM1K, NIN, NINJ1, NINL, NIP7, NIPA1, NIPA2, NIPAL1, NIPAL2, NIPAL3, NIPAL4, NIPBL, NIPSNAP1, NIPSNAP2, NIPSNAP3A, NIPSNAP3B, NISCH, NIT1, NIT2, NKAP, NKAPD1,
NKAPL, NKAPP1, NKD1, NKD2, NKG7, NKIRAS1, NKIRAS2, NKRF, NKTR, NKX2-1, NKX2-8, NKX3-1, NKX3-2, NLE1, NLGN3, NLGN4Y, NLK, NLN, NLRC3, NLRP1, NLRP11, NLRP14, NLRP2, NLRP4, NLRX1,
NMB, NMBR, NMD3, NME1, NME1-NME2, NME2, NME3, NME4, NME5, NME6, NME7, NME9, NMI, NMNAT1, NMNAT3, NMRAL1, NMRK1, NMS, NMT1, NMT2, NMU, NMUR1, NNMT, NNT, NOA1,
NOB1, NOC2L, NOC3L, NOC4L, NOCT, NOD1, NOD2, NOL10, NOL11, NOL12, NOL3, NOL4, NOL4L, NOL6, NOL7, NOL8, NOL9, NOLC1, NOM1, NOMO1, NOMO3, NONO, NOP10, NOP14, NOP14-AS1,
NOP16, NOP2, NOP53, NOP56, NOP58, NOP9, NOPCHAP1, NOS1AP, NOS2, NOS3, NOSIP, NOTCH1, NOTCH2, NOTCH2NLA, NOTUM, NOXA1, NOXO1, NPAS1, NPAS2, NPAS4, NPAT, NPB, NPBWR2, NPC1, NPC1L1,
NPC2, NPDC1, NPEPPS, NPFF, NPHP1, NPHP3, NPHP3-ACAD11, NPHP3-AS1, NPHP4, NPHS1, NPL, NPLOC4, NPM1, NPM2, NPM3, NPNT, NPPA-AS1, NPPB, NPPC, NPR2, NPRL2, NPRL3, NPTN, NPTX1, NPTXR,
NPY4R, NQO1, NQO2, NR0B2, NR1D1, NR1D2, NR1H2, NR1H3, NR1H4, NR1I2, NR2C1, NR2C2, NR2C2AP, NR2E1, NR2F1, NR2F2, NR2F6, NR3C1, NR3C2, NR4A1, NR4A2, NR4A3, NR5A1, NR5A2, NR6A1,
NRAD1, NRADDP, NRARP, NRAS, NRBF2, NRBP1, NRBP2, NRCAM, NRDC, NRDE2, NRF1, NRG2, NRGN, NRIP1, NRIP2, NRM, NRN1, NRP1, NRP2, NRROS, NRSN2, NRTN, NRXN2, NSA2, NSD1,
NSDHL, NSFL1C, NSG2, NSL1, NSMAF, NSMCE1, NSMCE2, NSMCE3, NSMCE4A, NSMF, NSRP1, NSUN2, NSUN3, NSUN4, NSUN5, NSUN5P2, NSUN6, NSUN7, NT5C, NT5C1A, NT5C2, NT5C3A, NT5C3B, NT5DC1, NT5DC2,
NT5DC3, NT5E, NT5M, NTAN1, NTF3, NTHL1, NTMT1, NTN1, NTN3, NTNG1, NTPCR, NTRK1, NUAK2, NUB1, NUBP1, NUBP2, NUBPL, NUCB1, NUCB2, NUCKS1, NUCLEOLIN, NUDC, NUDCD1, NUDCD2, NUDCD3,
NUDT1, NUDT12, NUDT13, NUDT14, NUDT15, NUDT16, NUDT16L1, NUDT16L2P, NUDT17, NUDT18, NUDT19, NUDT2, NUDT21, NUDT22, NUDT3, NUDT4, NUDT4B, NUDT5, NUDT6, NUDT7, NUDT8, NUDT9, NUF2, NUFIP1, NUFIP2
